Organism: Homo sapiens
Source: Rat Genome Database disease ontology annotations
Evidence codes: EXP inferred from experiment; ISO sequence orthology

Genes annotated directly (2):
- PTGS2 (prostaglandin-endoperoxide synthase 2): ISO PMID:18523723
- PREP (prolyl endopeptidase): EXP from CTD PMID:18318186

Disease: retrograde amnesia
An amnestic disorder that involves a loss of one's pre-existing memories to conscious recollection.
Identifier: DOID:4543
Synonyms: Pre-Ictal Amnesia; pre-ictal amnesias; Pre Ictal Memory Loss; Pre-Ictal Memory Losses; Retrograde Amnesias; Retrograde Memory Loss
Parent terms: is a amnestic disorder
